Organism: Homo sapiens
Source: Harmonizome dataset DISEASES Curated Gene-Disease Association Evidence Scores
Set type: disease
Association: gene-disease associations by integrating evidence from manual literature curation
Measurement: association by literature curation

Genes (21):
- AGL (amylo-alpha-1,6-glucosidase and 4-alpha-glucanotransferase)
- ALDOA (aldolase, fructose-bisphosphate A)
- ENO3 (enolase 3)
- G6PC1 (glucose-6-phosphatase catalytic subunit 1)
- GAA (alpha glucosidase)
- GBE1 (1,4-alpha-glucan branching enzyme 1)
- GYG1 (glycogenin 1)
- GYS2 (glycogen synthase 2)
- LAMP2 (lysosome associated membrane protein 2)
- LDHA (lactate dehydrogenase A)
- PFKM (phosphofructokinase, muscle)
- PGAM2 (phosphoglycerate mutase 2)
- PGM1 (phosphoglucomutase 1)
- PHKA1 (phosphorylase kinase regulatory subunit alpha 1)
- PHKA2 (phosphorylase kinase regulatory subunit alpha 2)
- PHKB (phosphorylase kinase regulatory subunit beta)
- PHKG2 (phosphorylase kinase catalytic subunit gamma 2)
- PRKAG2 (protein kinase AMP-activated non-catalytic subunit gamma 2)
- PYGL (glycogen phosphorylase L)
- PYGM (glycogen phosphorylase, muscle associated)
- SLC37A4 (solute carrier family 37 member 4)

Gene set: glycogen storage disease
A glycogen metabolism disorder that has_material_basis_in enzymes deficiencies necessary in the processing of glycogen synthesis or breakdown within muscles, liver, and other cell types. (Human Disease Ontology, DOID_2747)
